# sperm glycocalyx

Organism: Homo sapiens
Source: Gene Ontology annotations
Aspect: cellular component
Evidence codes: IDA direct assay

The carbohydrate rich layer at the outermost periphery of a sperm cell.

Genes annotated directly: located in, IDA (4):
- CCIN (calicin)
- CYLC1 (cylicin 1)
- CYLC2 (cylicin 2)
- SPAG6 (sperm associated antigen 6)

Identifier: GO:0120238
Parent terms: is a glycocalyx
